Organism: Drosophila melanogaster
Source: Alliance of Genome Resources curated wild-type expression

Genes expressed here (8):
- apt (apontic): (adult stage, in situ reporter) PMID:26993259
- CG13917 (uncharacterized protein): (spermatogenesis, in situ reporter) PMID:22926963; (adult stage, in situ reporter) PMID:22926963
- Hipk (Homeodomain interacting protein kinase): (adult stage, in situ reporter) PMID:22926963; (spermatogenesis, in situ reporter) PMID:22926963
- htl (heartless): (pupal stage, in situ reporter) PMID:33542237
- Kr (Kruppel): (adult stage, in situ reporter) PMID:18267095
- sbb (scribbler): (spermatogenesis, in situ reporter) PMID:22926963; (adult stage, in situ reporter) PMID:22926963
- Sox100B (Sox100B): (pupal stage, immunohistochemistry) PMID:19339815; (embryonic stage 17, immunohistochemistry) PMID:19339815; 3 more
- tai (taiman): (adult stage, in situ reporter) PMID:22926963; (adult stage, in situ reporter) PMID:25453558; 1 more

Structure: testis pigment cell
Flat, polygonal, pigmented epithelial cell which is part of the outer layer of the testis sheath.
Identifier: FBbt:00004956
Parent terms: is a testis sheath epithelial cell
